Organism: Homo sapiens
Source: CellMarker 2.0
Tissue: Liver
Condition: Hepatocellular Cancer

Marker genes (2):
- CD274 (CD274 molecule): experiment (PMID 32710922)
- CD45RO: experiment (PMID 32002283)

Cell type: Memory T cell, Liver, Hepatocellular Cancer
Cell Ontology: CL:0000813
Papers: A classification based on tumor budding and immune score for patients with hepatocellular carcinoma. Oncoimmunology 2020 (PMID 32002283) | Association of inflammatory biomarkers with clinical outcomes in nivolumab-treated patients with advanced hepatocellular carcinoma. Journal of hepatology 2020 (PMID 32710922)
